# Cyclovirus NG14 replication-association protein (gene: rep)

Organism: Homo sapiens
Source: Enrichr library Virus-Host PPI P-HIPSTer 2020
Set type: human proteins that interact, or are predicted to interact, with a virus or viral protein
Resource: http://phipster.org/

Genes (46):
- B2M (beta-2-microglobulin)
- VCP (valosin containing protein)
- NPM1 (nucleophosmin 1)
- TAP2 (transporter 2, ATP binding cassette subfamily B member)
- STAT1 (signal transducer and activator of transcription 1)
- APP (amyloid beta precursor protein)
- EZR (ezrin)
- BAG3 (BAG cochaperone 3)
- SUMO1 (small ubiquitin like modifier 1)
- STAT3 (signal transducer and activator of transcription 3)
- CDK2 (cyclin dependent kinase 2)
- YWHAH (tyrosine 3-monooxygenase/tryptophan 5-monooxygenase activation protein eta)
- TRIM28 (tripartite motif containing 28)
- SRC (SRC proto-oncogene, non-receptor tyrosine kinase)
- YWHAZ (tyrosine 3-monooxygenase/tryptophan 5-monooxygenase activation protein zeta)
- CFTR (CF transmembrane conductance regulator)
- EGFR (epidermal growth factor receptor)
- PSMD4 (proteasome 26S subunit ubiquitin receptor, non-ATPase 4)
- SIRT1 (sirtuin 1)
- ARHGEF4 (Rho guanine nucleotide exchange factor 4)
- AHCY (adenosylhomocysteinase)
- FN1 (fibronectin 1)
- PFAS (phosphoribosylformylglycinamidine synthase)
- GRB2 (growth factor receptor bound protein 2)
- CSNK2A1 (casein kinase 2 alpha 1)
- YWHAG (tyrosine 3-monooxygenase/tryptophan 5-monooxygenase activation protein gamma)
- HSPA5 (heat shock protein family A (Hsp70) member 5)
- SFN (stratifin)
- PAICS (phosphoribosylaminoimidazole carboxylase and phosphoribosylaminoimidazolesuccinocarboxamide synthase)
- UBD (ubiquitin like modifier D)
- RUVBL1 (RuvB like AAA ATPase 1)
- DYNC1H1 (dynein cytoplasmic 1 heavy chain 1)
- PKM (pyruvate kinase M1/2)
- ELAVL1 (ELAV like RNA binding protein 1)
- YWHAB (tyrosine 3-monooxygenase/tryptophan 5-monooxygenase activation protein beta)
- ATAD3A (ATPase family AAA domain containing 3A)
- YWHAQ (tyrosine 3-monooxygenase/tryptophan 5-monooxygenase activation protein theta)
- YWHAE (tyrosine 3-monooxygenase/tryptophan 5-monooxygenase activation protein epsilon)
- RAD23B (RAD23 nucleotide excision repair protein B)
- SQSTM1 (sequestosome 1)
- SUMO2 (small ubiquitin like modifier 2)
- MSN (moesin)
- UBC (ubiquitin C)
- TARS1 (threonyl-tRNA synthetase 1)
- NDUFA9 (NADH:ubiquinone oxidoreductase subunit A9)
- DYNLL1 (dynein light chain LC8-type 1)
